fusome
Drosophila melanogaster, Alliance of Genome Resources curated wild-type expression

Cytoplasmic membrane-rich zones found in developing germline stem cells and their progeny. A small spherical fusome (spectrosome) grows during germline stem cell formation into a large branched structure (polyfusome) that extends through the ring canals into every cyst cell in germarium region 2a. Once the germline cyst has stopped dividing, the fusome begins to break down, usually disappearing soon after the progeny of the germline stem cell leaves the germarium.

Identifier: FBbt:00004862
Parent terms: is a cell component; part of gonad
Child terms with annotated genes: spectrosome (4); male fusome (2); female fusome (3)

Genes expressed here (5):
- TER94 (Transitional endoplasmic reticulum 94): (oogenesis, protein expression) PMID:10564274; (adult stage, protein expression) PMID:10564274
- par-1 (par-1): (spermatogenesis, immunohistochemistry) PMID:22024320; (adult stage, immunohistochemistry) PMID:22024320
- hts (hu li tai shao): (adult stage, immunohistochemistry) PMID:8913030; (adult stage, immunohistochemistry) PMID:14973291; 3 more
- CtsL1 (Cathepsin L1): (oogenesis, in situ reporter) PMID:22174071; (adult stage, in situ reporter) PMID:22174071
- cher (cheerio): (adult stage, immunohistochemistry) PMID:12885568

Further genes annotated to more specific terms (4):
- alpha-Spec (alpha Spectrin)
- Fas3 (Fasciclin 3)
- Rab11 (Rab11)
- tmod (tropomodulin)
